# ONECUT3 (one cut homeobox 3)

Organism: Homo sapiens
Source: ChEA3 tissue library, liver
Content: genes co-expressed with the factor in samples of this tissue

Co-expressed genes (300):
MISP, CYSTM1, GMDS, AGR2, C19orf33, KRT8P45, FA2H, ERN2, RPL5P8, AP1S3, KRT18P17, KRT18P27, JPT1, KRT18P39, LA16C-3G11.7, KRT8P3, BIK, ACTBP11, KRT8P21, KRT18P16, CTC-512J14.7, ACTG1P1, AC011933.2, KRT8P37, ACTG1P19,
ACTBP2, GAPDHP1, RP11-681N23.1, KRT8P11, KRT8P32, RPL24P2, RP11-706O15.8, KRT8P31, MST1R, RPS6P25, KRT8P50, CIMIP2A, KRT8P43, GAPDHP61, KRT8P14, KRT18P54, KRT8P7, GAPDHP38, KRT18P20, GAPDHP65, KRT18, KRT18P64, KRT8P17, AC069542.1, KRT8,
TSPAN8, TSPO, KRT18P18, CTB-102L5.4, KRT18P3, KRT8P33, KRT18P52, RPL32P29, RP11-408P14.1, KRT19P1, KRT18P8, DEGS2, KRT18P43, MYL12B, ELOVL1, KRT18P26, KRT8P18, KRT8P20, KRT18P38, GAPDHP44, KRT18P36, KRT18P14, GAPDHP69, TNFSF15, GLB1L2,
KRT18P48, RP11-356M20.1, EEF1GP1, KRT8P49, KRT8P48, MANSC1, ACTG1P12, RP1-232L24.4, AC018738.2, EIF4A1P4, KRT8P10, BCL2L15, SHC1P2, KRT8P44, CTB-134H23.3, ACTG1P20, PLPP2, KRT8P1, KRT8P8, FUT2, AC073264.10, KRT18P22, S100A6, AC110926.4, SMAGP,
UBA52P6, PHLDA2, RP11-692N5.2, GAPDHP72, KRT8P22, KRT18P28, KRT8P36, KRT8P5, TCN1, TECRP1, GAPDHP63, ACTG1P11, ACTG1P2, KRT8P9, NACA3P, KRT18P10, RP11-345J13.1, UBBP4, GAPDHP2, KRT8P35, TNFRSF11A, RP1-228H13.1, WTAPP1, LEMD1, RP11-288E14.2,
ACTBP9, KRT18P19, ATP5F1EP2, TECR, KRT18P65, RPL7P36, TESC, RP11-234B24.6, GAPDHP21, KRT18P68, MMP1, KRT8P41, RPL13AP20, AC016739.2, KRT19, VASH2, POTEKP, KRT18P23, ID1, CD58, CTD-2073O6.1, UQCRFS1P1, SLC52A3, RP5-1106E3.1, SFR1,
KRT18P25, AKR7A2, KRT8P23, RPL12P38, ANXA3, KRT18P12, RP11-378G13.2, EIF4A1P10, KRT8P39, TUBBP1, EEF1B2P4, RPS2P32, RPL36AP10, PTK6, RP1-199J3.5, RP11-566K19.12, RP11-447H19.1, EPS8L3, KRT8P19, GAPDHP40, KRT8P42, KRT18P13, GPX2, KRT18P32, MUC5AC,
RPL23AP12, KRT18P45, GAPDHP60, ARHGEF39, TFF1, POLR3K, KRT8P15, GSTP1, AC007679.1, MGC2752, SENP3-EIF4A1, RP11-208P4.1, RP11-106M7.4, TUBAP2, XRCC4, ALDOAP2, CALB2, MED18, SMIM22, AL353898.1, MYL6P5, MYL12AP1, GAPDHP64, HES2, MAP1LC3C,
RP1-128O3.6, C9orf85, RP11-665C16.9, UBBP1, CTD-2501B8.5, SYNGR2, ZNF90P3, RP11-420H19.3, RPL36A-HNRNPH2, REEP4, PSMD10, GAPDHP68, RPL9P7, VILL, KRT18P59, PRELID1P1, MTFMT, UQCRHL, CTD-2267D19.4, PABPC3, KRT18P1, AQP5, VDAC2, CCDC74BP1, RPS2P2,
E2F3P2, RAB36, TMPRSS4, TSPAN15, ZDHHC12, HS3ST1, CDC42EP2, TSPAN1, RP11-371A22.1, TXNDC17, MYT1L, C2orf15, CALML4, PPIAP13, FBXW9, MGST3, EIF5AL1, MPV17, TMEM54, DIRAS2, CTSE, HLA-K, RP11-267J23.1, RPS27L, NACA4P,
PGK1P2, CYP2S1, KRT18P55, TMEM125, SLC25A5P1, PABPC1P3, ACTG1P9, EIF3FP3, CIB1, TACSTD2, C9orf152, TUBBP2, KRT8P30, KRT8P25, TMEM147, KRT18P37, POTEF, TLL2, RP11-778D9.4, RP11-48B14.1, KRT18P21, RNPEP, KRT8P40, TRIM7, TPI1,
PPA2, KRT18P58, RAB25, CKMT1B, ABITRAM, AC009967.3, SPIRE2, RPS6P20, AP1M2, PGAP4, CHMP4C, CLDN7, ANKRD22, RPL39L, LDHAP4, KRT18P42, NME7, APRT, RPL5P17, ATP5MC3, CKS2, ACTG1P21, CALM2, C1orf210, KRT8P13
